Organism: Xenopus tropicalis
Source: Alliance of Genome Resources disease annotations
Evidence codes: IEA electronic annotation

Associated genes (1):
- reln (reelin): implicated via orthology, IEA based on RELN (Hsa)

Disease: Norman-Roberts syndrome
A lissencephaly that has material basis in homozygous mutation in the gene encoding reelin (RELN) on chromosome 7q22.
Identifier: DOID:0060902
Synonyms: LIS2; lissencephaly 2; lissencephaly 2 (Norman-Roberts type); lissencephaly syndrome, Norman-Roberts type; Norman-Roberts lissencephaly syndrome
Parent terms: is a lissencephaly; is a autosomal recessive disease; is a syndrome
